establishment of planar polarity
Homo sapiens, Harmonizome dataset GO Biological Process Annotations 2023

Coordinated organization of groups of cells in the plane of an epithelium, such that they all orient to similar coordinates. (Gene Ontology, GO_0001736)

Link: http://amigo.geneontology.org/amigo/term/GO_0001736
Set type: biological process
Association: gene-biological process associations from curated gene annotations
Measurement: association by literature curation

Genes (8):
- BRSK1 (BR serine/threonine kinase 1)
- BRSK2 (BR serine/threonine kinase 2)
- CELSR1 (cadherin EGF LAG seven-pass G-type receptor 1)
- FUZ (fuzzy planar cell polarity protein)
- INTU (inturned planar cell polarity protein)
- NPHP1 (nephrocystin 1)
- VANGL2 (VANGL planar cell polarity protein 2)
- WDPCP (WD repeat containing planar cell polarity effector)
